cell pole
Homo sapiens, Gene Ontology annotations

Either of two different areas at opposite ends of an axis of a cell.

Identifier: GO:0060187
Parent terms: is a cellular anatomical structure
Child terms with annotated genes: apical pole of neuron (1); cell tip (10)
Aspect: cellular component
Evidence codes: IEA electronic annotation

Genes annotated directly (2):
- ASTN2 (astrotactin 2): located in, IEA
- VANGL2 (VANGL planar cell polarity protein 2): located in, IEA

Further genes annotated to more specific terms (11):
- DES (desmin)
- GNB5 (G protein subunit beta 5)
- GRM6 (glutamate metabotropic receptor 6)
- LRIT3 (leucine rich repeat, Ig-like and transmembrane domains 3)
- PI4K2A (phosphatidylinositol 4-kinase type 2 alpha)
- PKP2 (plakophilin 2)
- RAB8B (RAB8B, member RAS oncogene family)
- RDX (radixin)
- RGS7 (regulator of G protein signaling 7)
- SLC32A1 (solute carrier family 32 member 1)
- SLC3A2 (solute carrier family 3 member 2)
